Organism: Mus musculus
Source: miEAA, miRWalk GO mature

microRNAs (8):
mmu-miR-124-3p, mmu-miR-132-3p, mmu-miR-133b-3p, mmu-miR-150-5p, mmu-miR-16-5p, mmu-miR-20b-5p, mmu-miR-340-5p, mmu-miR-93-5p

microRNA set: GO0071542 dopaminergic neuron differentiation
